Organism: Homo sapiens
Source: Harmonizome dataset GAD Gene-Disease Associations
Set type: disease
Association: gene-disease associations curated from genetic association studies
Measurement: genetic association by data aggregation from genome-wide association and other genetic association studies

Genes (18):
MTHFR HLA-DRB3 FCGR2A ITGA2B PTPN22 F5 FCGR3A CYCS MYH9 GP1BB ITGB3 GP9 GP1BA FASLG F2 FAS ITGA2 GP5

Gene set: thrombocytopenia
A blood platelet disease characterized by low a platelet count in the blood. (Human Disease Ontology, DOID_1588)
